Organism: Saccharomyces cerevisiae S288C
Source: Gene Ontology annotations
Aspect: molecular function
Evidence codes: IBA biological aspect of ancestor; IDA direct assay; IEA electronic annotation; IMP mutant phenotype; ISS sequence or structural similarity

Genes annotated directly (9):
- YPS5 (Yps5p): enables, ISS PMID:10191273
- YPS7: enables, IEA; IBA; ISS PMID:10191273
- PEP4 (proteinase A): enables, IDA PMID:10655612; IDA PMID:15065849; IEA; IBA
- MKC7 (aspartyl protease): enables, IDA PMID:10446224; IEA; IBA
- DDI1 (Ddi1p): enables, IDA PMID:32193351; IMP PMID:32193351; IDA (part of membrane protein proteolysis) PMID:41530178; IEA; 1 more
- YPS1 (aspartyl protease): enables, IDA PMID:8389368; IDA PMID:8626758; IEA; IBA
- YPS3 (aspartyl protease): enables, IDA PMID:10191273; IEA; IBA; ISS PMID:10191273
- YPS6 (aspartyl protease): enables, IEA; IBA; ISS PMID:10191273
- BAR1 (aspartyl protease BAR1): enables, IDA (has input MF(ALPHA)1) PMID:9249020; IEA; IBA

Genes annotated directly: enables, IEA (30):
YDR365W-B, YDR316W-B, YPR158W-B, YDR210C-D, YML045W, YGR161C-D, YPR158C-D, YDR098C-B, YJR027W, YOR142W-B, YNL054W-B, YPL257W-B, YBL005W-B, YJR029W, YDR261C-D, YMR050C, YMR045C, YLR227W-B, YER138C, YGR027W-B, YBR012W-B, YOL103W-B, YER160C, YML039W, YGR038C-B,
YLR035C-A, YPR137C-B, YNL284C-B, YHR214C-B, YLR157C-B

Further genes annotated to more specific terms (1):
YPF1

GO term: aspartic-type endopeptidase activity
Catalysis of the hydrolysis of internal, alpha-peptide bonds in a polypeptide chain by a mechanism in which a water molecule bound by the side chains of aspartic residues at the active center acts as a nucleophile.
Identifier: GO:0004190
Synonyms: aspartic endopeptidase activity
Parent terms: is a endopeptidase activity; is a aspartic-type peptidase activity
Child terms with annotated genes: aspartic endopeptidase activity, intramembrane cleaving (1)
